PMC6825138-41598 2019 52063 MOESM1 ESM.xlsx-8 STRING BP Up-Gene Names 2
Homo sapiens, Enrichr library Rummagene signatures

Study: PMC6825138
Set type: gene sets mined from supplementary tables of open-access papers
Resource: https://rummagene.com/

Labelled up (26):
- AHCY (adenosylhomocysteinase)
- ALDH2 (aldehyde dehydrogenase 2 family member)
- ASRGL1 (asparaginase and isoaspartyl peptidase 1)
- CAPN1 (calpain 1)
- CLTC (clathrin heavy chain)
- ENO1 (enolase 1)
- GAPDH (glyceraldehyde-3-phosphate dehydrogenase)
- GPI (glucose-6-phosphate isomerase)
- HMGB1 (high mobility group box 1)
- HSP90AA1 (heat shock protein 90 alpha family class A member 1)
- HSP90AA4P (heat shock protein 90 alpha family class A member 4, pseudogene)
- LTA4H (leukotriene A4 hydrolase)
- MMP9 (matrix metallopeptidase 9)
- PGK1 (phosphoglycerate kinase 1)
- PGLYRP1 (peptidoglycan recognition protein 1)
- PSME1 (proteasome activator subunit 1)
- PYGL (glycogen phosphorylase L)
- RETN (resistin)
- RIDA (reactive intermediate imine deaminase A)
- S100A8 (S100 calcium binding protein A8)
- SDS (serine dehydratase)
- TPI1 (triosephosphate isomerase 1)
- UBA1 (ubiquitin like modifier activating enzyme 1)
- VCP (valosin containing protein)
- VIM (vimentin)
- VPS35 (VPS35 retromer complex component)
